Gene set: calcitonin
Species: Homo sapiens
Database: Harmonizome dataset GeneRIF Biological Term Annotations
Set type: biological term
Association: gene-biological term associations from literature-supported statements describing functions of genes
Measurement: association by literature curation

Genes (37):
HGS, NKX2-1, TRA2B, CALCA, KCNIP3, SRSF6, PAX9, TGM2, IL6, TH, ADM2, MAPK1, SSTR1, ALDH2, NFKB1, BMP4, VEGFA, CREB1, RAMP2, CALCB, PRKCE, ADM, CRCP, MAPK3, BMP2,
SCTR, HTR1D, CALCR, RAF1, IAPP, RET, CALCRL, RAMP1, RAMP3, PGR, F2RL1, IL11
